# cyclic AMP biosynthesis

Organism: Mus musculus
Source: MouseCyc, ConsensusPathDB

Genes (61):
Gna15, Gna11, Gnaz, Rab11a, Rhoa, Dock8, Rasa2, G3bp2, Adcyap1, Gnat1, Srgap1, Abr, Adcy7, Rab6b, Tbc1d15, Adcy6, Arhgap18, Adcy9, Gnai2, Arhgap9, Arhgap33, Lsg1, Dock10, Adcy3, Rab3ip,
Ric8a, Arf5, Arhgap32, Adcy8, Adcy10, Mtg1, Rasa4, Adcy2, Dnm2, Rab27a, Dock3, Arhgef12, Dock9, Rab5b, Adcyap1r1, Dock7, Rhog, Adap2, Rap1gap2, Rabep2, Adcy5, Tbc1d17, Rgs17, Bcr, Agap2,
Chn2, Gm1527, Rras2, Ralgapa1, Gnb5, Gapvd1, Garnl3, Pdc, Dock6, Adcy1, Adcy4
